# ABalp

Organism: Caenorhabditis elegans
Source: Alliance of Genome Resources curated wild-type expression

embryonic cell

Genes expressed here (15):
- ceh-13 (Homeobox protein ceh-13): (Nematoda Life Stage, in situ reporter) PMID:11820809
- glp-1 (glp-1/Notch intracellular domain): (Nematoda Life Stage, immunohistochemistry) PMID:8168128
- inx-3 (Innexin-3): (Nematoda Life Stage, immunohistochemistry) PMID:12679112
- lit-1 (Serine/threonine kinase NLK): (Nematoda Life Stage, in situ reporter) PMID:15066285
- mes-3 (Polycomb protein mes-3): (Nematoda Life Stage, immunohistochemistry) PMID:11729149
- mom-2 (Protein mom-2): (14-cell embryo Ce, RNA in situ) PMID:28049659
- mrg-1 (Mortality factor related protein 1): (Nematoda Life Stage, immunohistochemistry) PMID:17215300
- nhr-2 (Nuclear hormone receptor family member nhr-2): (Nematoda Life Stage, immunohistochemistry) PMID:9133437
- plp-1 (Transcriptional activator plp-1): (Nematoda Life Stage, immunohistochemistry) PMID:19084000
- scc-1 (Sister chromatid cohesion protein 1): (Nematoda Life Stage, immunohistochemistry) PMID:12808038
- sdz-33 (F-box associated domain-containing protein sdz-33): (Nematoda Life Stage, in situ reporter) PMID:15581881
- sdz-36 (SKN-1 Dependent Zygotic transcript): (Nematoda Life Stage, in situ reporter) PMID:15581881
- sdz-4 (F-box domain-containing protein): (Nematoda Life Stage, in situ reporter) PMID:15581881
- sun-1 (Sun domain-containing protein 1): (Nematoda Life Stage, immunohistochemistry) PMID:15100407
- wee-1.1 (Membrane-associated tyrosine- and threonine-specific cdc2-inhibitory kinase wee-1.1): (Nematoda Life Stage, in situ reporter) PMID:25181289; (Nematoda Life Stage, RNA in situ) PMID:10209262

Identifier: WBbt:0005865
Parent terms: is a embryonic cell
